Organism: Macaca mulatta
Source: Gene Ontology annotations
Aspect: cellular component
Evidence codes: IBA biological aspect of ancestor; IEA electronic annotation

Genes annotated directly (1):
- BST2 (bone marrow stromal cell antigen 2): part of, IEA

Genes annotated directly: located in, IEA (19):
- ZP2 (zona pellucida glycoprotein 2)
- CD74 (CD74 molecule)
- CTSL (cathepsin L)
- CD79A (CD79a molecule)
- CD63 (CD63 molecule)
- APOE (apolipoprotein E)
- PRKAR1B (protein kinase cAMP-dependent type I regulatory subunit beta)
- ECPAS (Ecm29 proteasome adaptor and scaffold)
- RAB11A (RAB11A, member RAS oncogene family)
- LRAT (lecithin retinol acyltransferase)
- BACE1 (beta-secretase 1)
- PRKAR1A (protein kinase cAMP-dependent type I regulatory subunit alpha)
- SORL1 (sortilin related receptor 1)
- ARAP1 (ArfGAP with RhoGAP domain, ankyrin repeat and PH domain 1)
- STEAP3 (STEAP3 metalloreductase)
- TPT1 (tumor protein, translationally-controlled 1)
- ATP13A2 (ATPase cation transporting 13A2)
- NEDD4L (NEDD4 like E3 ubiquitin protein ligase)
- CST7 (cystatin F)

Genes annotated directly: is active in, IBA (11):
A0A1D5QK65, A0A5F8A6J7, CHMP2A, CHMP2B, CHMP4B, CHMP4C, CHMP5, CHMP6, CHMP7, SFTPB, VTA1

Further genes annotated to more specific terms (17):
EGFR, CHMP4A, BLOC1S6, LRRK2, SLC9A8, LAPTM4B, ABCB6, RAB27B, TMEM9, RAB27A, PMEL, TM9SF1, HGS, ATG9A, NSG1, CHMP1B, CHMP3

GO term: multivesicular body
A type of endosome in which regions of the limiting endosomal membrane invaginate to form internal vesicles; membrane proteins that enter the internal vesicles are sequestered from the cytoplasm.
Identifier: GO:0005771
Synonyms: multivesicular endosome; MVB; MVE
Parent terms: is a late endosome
Child terms with annotated genes: multivesicular body membrane (26); multivesicular body, internal vesicle (7)
